Organism: Homo sapiens
Source: Harmonizome dataset TargetScan Predicted Conserved microRNA Targets
Set type: microRNA
Association: target gene-microRNA associations predicted using conserved miRNA seed sequences
Measurement: association by computational motif search

Genes (185):
UHRF1, AMELX, RAB39A, MEF2C, RALB, ZEB2, TMEM9B, SELENOK, CBLL1, KCMF1, DROSHA, NACC2, CC2D1A, EPB41L1, PABPC1L2B, RBM25, PKDCC, CSNK1D, AGO2, PALD1, ZFC3H1, UNC13A, ZFY, SORCS3, SNRK,
HOXC4, IL20RA, LARP4B, SIX3, PISD, CCNL1, ZBTB33, ING3, SP4, MASP1, NRARP, ZZEF1, GSK3B, RAPGEF1, KLF4, KDM4A, KIF1B, TOR1B, CPEB4, COLGALT1, CD40LG, SMAD4, PPP1R13B, TEAD1, KPNA6,
ERLEC1, CEP350, HDAC2, RBFOX2, ATG7, UNC5C, PCBP4, PTPN5, ACVR2B, CACNA1I, NEUROG2, NHSL3, CNOT2, LTBP2, GLS2, NCOA7, CA7, SCARB1, TP53INP2, ZNF740, KCNC4, MYO5A, LMOD1, UBE2F, C2orf72,
ARSB, FAM131A, ARID4B, TCEANC2, ATG2B, ENAH, AIF1L, POLR2F, ZRANB2, WIPF1, PTCHD1, FSTL4, RERE, CACNA2D2, DYRK1A, TFAP2A, EIF4B, NTNG1, KPNA4, EPC2, NCBP1, ZNF148, KHDRBS1, RIMS2, PAFAH2,
FOXK1, FGF7, HK1, KIAA1549L, MBNL1, TMEM132C, FAM3A, OSGIN2, SZRD1, SPATS2L, NFAM1, ADAP2, ARHGEF15, DENND5B, MMD2, FBXL2, SMG6, CPSF7, SORCS1, TNRC18, HDX, TLCD5, METTL6, BCL6, SPSB4,
NODAL, PPARGC1B, TRAF4, SERBP1, TBC1D13, CDC42BPB, PTPN14, ANKRD52, LCLAT1, NALF2, PTP4A1, PPP3CA, PPP1R9B, TMEM115, UTP14C, RBM24, GRIN1, IGFBP5, GNAI2, CLTC, ZIC1, HOXC5, CADM3, POU2F1, SOX12,
KLF15, CRISPLD2, TSPAN2, AMD1, ZNF526, BNC2, DPYSL3, COX15, CREBBP, KCNA1, SUSD6, KLF12, MAP4K4, ASB6, RASGRF1, NPTX1, XPNPEP3, NFIB, LMBR1, NLN, NCDN, ESR1, TRPM7, VPS53, ETV6,
PRDM16, IGF1R, ONECUT2, FAM53B, BCL2, KSR2, RORA, SPN, BTG1, RIMKLA

Gene set: hsa-miR-632
microRNA 632. microRNAs (miRNAs) are short (20-24 nt) non-coding RNAs that are involved in post-transcriptional regulation of gene expression in multicellular organisms by affecting both the stability and translation of mRNAs. miRNAs are transcribed by RNA polymerase II as part of capped and polyadenylated primary transcripts (pri-miRNAs) that can be either protein-coding or non-coding. The primary transcript is cleaved by the Drosha ribonuclease III enzyme to produce an approximately 70-nt stem-loop precursor miRNA (pre-miRNA), which is further cleaved by the cytoplasmic Dicer ribonuclease to generate the mature miRNA and antisense miRNA star (miRNA*) products. The mature miRNA is incorporated into a RNA-induced silencing complex (RISC), which recognizes target mRNAs through imperfect base pairing with the miRNA and most commonly results in translational inhibition or destabilization of the target mRNA. The RefSeq represents the predicted microRNA stem-loop. [provided by RefSeq, Sep 2009] (NCBI Entrez Gene Database, 693217)
Link: http://www.targetscan.org/cgi-bin/targetscan/vert_70/targetscan.cgi?mirg=hsa-miR-632
